ABCA13 (Homo sapiens): relations recorded in curated interaction databases

ABCA13 interacts with APOA1 (BioGRID) [PMID 11162594]; APOA2 (BioGRID) [PMID 11162594]; CLK1 (BioGRID) [PMID 26167880]; CUL3 (IntAct/BioGRID) [PMID 21145461]; ECT2 (BioGRID) [PMID 31586073]; FANCD2 (BioGRID) [PMID 31180492]; HAGH (BioGRID) [PMID 26344197]; KIF23 (BioGRID) [PMID 31586073]; NEK4 (IntAct/BioGRID) [PMID 25798074]; TRIM25 (BioGRID) [PMID 29117863].